Organism: Mus musculus
Source: Rat Genome Database disease ontology annotations
Evidence codes: IAGP association of genotype and phenotype; ISO sequence orthology

Genes annotated directly (4):
- Col12a1 (collagen, type XII, alpha 1): ISO from CTD
- Col6a1 (collagen, type VI, alpha 1): IAGP from MouseDO; ISO from CTD; ISO from ClinVar PMID:15689448
- Col6a2 (collagen, type VI, alpha 2): ISO from ClinVar PMID:11381124
- Col6a3 (collagen, type VI, alpha 3): ISO from ClinVar PMID:11992252; ISO from ClinVar PMID:15563506

Further genes annotated to more specific terms (2):
Col4a2 Nog

Disease: Bethlem myopathy
A congenital muscular dystrophy that is characterized by myopathy and joint contractures that progresses slowly.
Identifier: DOID:0050663
Synonyms: benign congenital muscular dystrophy; Benign Congenital Myopathy with Contractures
Parent terms: is a Contracture; is a Collagen VI-related Myopathy
Child terms with annotated genes: Bethlem myopathy 1A (4); Bethlem myopathy 1B (1); Bethlem myopathy 1C (1); Bethlem myopathy 2 (3)
